Organism: Canis lupus familiaris
Source: Gene Ontology annotations
Aspect: biological process
Evidence codes: IEA electronic annotation

Genes annotated directly (2):
- DESI1 (desumoylating isopeptidase 1): involved in, IEA
- DESI2 (desumoylating isopeptidase 2): involved in, IEA

Further genes annotated to more specific terms (111):
A0A8I3MBE8, A0A8I3N564, A0A8I3NBQ5, A0A8I3NC61, A0A8I3S3T7, A0A8I3S643, ABRAXAS1, ABRAXAS2, ATXN3, BAP1, COPS3, COPS5, COPS6, COPS7A, COPS8, CYLD, FUNDC2, GPS1, JOSD1, JOSD2, LOC119868881, LOC119869165, LOC119869187, LOC119874734, LOC119877067,
LOC119878356, LOC119878383, LOC119878700, LOC119878915, LOC610150, MINDY1, MINDY2, MINDY3, MINDY4, MINDY4B, OTUB1, OTUB2, OTUD1, OTUD3, OTUD4, OTUD5, OTUD6A, OTUD6B, OTUD7A, OTUD7B, OTULIN, PSMD14, SENP1, SENP2, SENP3,
SENP5, SENP6, SENP7, SENP8, SHMT2, SPATA2, STAMBP, STAMBPL1, TNFAIP3, TOR1A, UCHL1, UCHL3, UCHL5, USP1, USP10, USP11, USP12, USP13, USP14, USP15, USP16, USP18, USP19, USP2, USP20,
USP21, USP22, USP24, USP25, USP26, USP28, USP3, USP30, USP31, USP32, USP33, USP34, USP35, USP36, USP37, USP38, USP39, USP4, USP40, USP42, USP43, USP44, USP46, USP47, USP48,
USP49, USP5, USP50, USP53, USP54, USP7, USP8, USPL1, VCPIP1, YOD1, ZRANB1

GO term: protein modification by small protein removal
A protein modification process in which one or more covalently attached groups of a small protein, such as ubiquitin or a ubiquitin-like protein, are removed from a target protein.
Identifier: GO:0070646
Parent terms: is a protein modification by small protein conjugation or removal
Child terms with annotated genes: protein deneddylation (9); protein deubiquitination (95); protein desumoylation (8)
